Organism: Danio rerio
Source: FishEnrichr library GO Biological Process GeneRIF Predicted zscore
Set type: genes predicted for the term from their co-expression with genes already linked to it

Genes (63):
- ak2 (adenylate kinase 2)
- anln (anillin, actin binding protein)
- aqp1a.1 (aquaporin 1 (Colton blood group) a, tandem duplicate 1)
- ccne1 (cyclin E1)
- cd164 (CD164 molecule, sialomucin)
- cdc25b (cell division cycle 25B)
- cdk1 (cyclin dependent kinase 1)
- cdk2 (cyclin dependent kinase 2)
- cdt1 (chromatin licensing and DNA replication factor 1)
- cnot8 (CCR4-NOT transcription complex, subunit 8)
- csf3a (colony stimulating factor 3 (granulocyte) a)
- csrnp1a (cysteine and serine rich nuclear protein 1a)
- ctnna1 (catenin alpha 1)
- ctsba (cathepsin Ba)
- dtl (denticleless E3 ubiquitin protein ligase adapter)
- eif4ebp3l (eukaryotic translation initiation factor 4E binding protein 3, like)
- epcam (epithelial cell adhesion molecule)
- esco2 (establishment of sister chromatid cohesion N-acetyltransferase 2)
- etsrp (ETS1-related protein)
- ezh2 (enhancer of zeste 2 polycomb repressive complex 2 subunit)
- fam53b (family with sequence similarity 53 member B)
- gata1a (GATA binding protein 1a)
- gfi1b (growth factor independent 1B transcriptional repressor)
- gspt1l (G1 to S phase transition 1, like)
- haus3 (HAUS augmin like complex subunit 3)
- havcr1 (hepatitis A virus cellular receptor 1)
- hbaa1 (hemoglobin, alpha adult 1)
- ifi30a (IFI30 lysosomal thiol reductase a)
- igfbp1a (insulin like growth factor binding protein 1a)
- il4r.1 (interleukin 4 receptor, tandem duplicate 1)
- jak2a (Janus kinase 2a)
- klf17 (KLF transcription factor 17)
- lbr (lamin B receptor)
- lnx2b (ligand of numb-protein X 2b)
- mafba (MAF bZIP transcription factor Ba)
- manf (mesencephalic astrocyte-derived neurotrophic factor)
- mapk14a (mitogen-activated protein kinase 14a)
- metap2b (methionyl aminopeptidase 2b)
- mthfd1b (methylenetetrahydrofolate dehydrogenase (NADP+ dependent) 1b)
- ncapd2 (non-SMC condensin I complex, subunit D2)
- ncaph (non-SMC condensin I complex, subunit H)
- p2rx4a (purinergic receptor P2X, ligand-gated ion channel, 4a)
- pak4 (p21 protein (Cdc42/Rac)-activated kinase 4)
- pcna (proliferating cell nuclear antigen)
- pitpnaa (phosphatidylinositol transfer protein, alpha a)
- rab5c (RAB5C, member RAS oncogene family)
- rab8a (RAB8A, member RAS oncogene family)
- rac1a (Rac family small GTPase 1a)
- rap1b (RAP1B, member of RAS oncogene family)
- sass6 (SAS-6 centriolar assembly protein)
- selenoh (selenoprotein H)
- slc11a2 (solute carrier family 11 member 2)
- slc16a3b (solute carrier family 16 member 3b)
- slc25a25a (solute carrier family 25 member 25a)
- slc31a1 (solute carrier family 31 member 1)
- slc43a1a (solute carrier family 43 member 1a)
- slc7a7 (solute carrier family 7 member 7)
- snx5 (sorting nexin 5)
- tal1 (T-cell acute lymphocytic leukemia 1)
- tspan36 (tetraspanin 36)
- ttk (ttk protein kinase)
- uhrf1 (ubiquitin-like with PHD and ring finger domains 1)
- unga (uracil DNA glycosylase a)

Set: NADP catabolic process (GO:0006742)
